Relations of Homo sapiens TSPAN17 in MSigDB transcription factor motif sets, through Pathway Commons

TSPAN17 has its expression controlled by FOXI1; FOXJ1; FOXJ2; MAFG; NFE2L1; PAX4; RUNX1; RUNX2; SP1; TEAD1; TFAP2A; TFAP2C.